Disease: iridocyclitis
Species: Homo sapiens
Database: Alliance of Genome Resources disease annotations
Description: Acute or chronic inflammation of the iris and ciliary body characterized by exudates into the anterior chamber, discoloration of the iris, and constricted, sluggish pupil. Symptoms include radiating pain, photophobia, lacrimation, and interference with vision.
Identifier: DOID:9383
Synonyms: heterochromic cyclitides; heterochromic cyclitis; iridocyclitides; primary iridocyclitis
Parent terms: is a anterior uveitis; is a iris disease
Evidence codes: IAGP association of genotype and phenotype

Associated genes (4):
- CTLA4 (cytotoxic T-lymphocyte associated protein 4): implicated, IAGP PMID:17287608
- HLA-DQB1 (major histocompatibility complex, class II, DQ beta 1): implicated, IAGP PMID:1625093
- ICAM1 (intercellular adhesion molecule 1): implicated, IAGP PMID:20445114
- IL1A (interleukin 1 alpha): implicated, IAGP PMID:8162643
